uveitis
Mus musculus, Rat Genome Database disease ontology annotations

An uveal disease is characterized by inflammation of any of the layers of the uvea of the eye, which includes the iris, ciliary body, and choroid.

Identifier: DOID:13141
Synonyms: uveitides
Parent terms: is a uveal disease
Child terms with annotated genes: autoimmune uveitis (2); Blau syndrome (1); panuveitis (90); Vogt-Koyanagi-Harada disease (8); intermediate uveitis (3); Acute Uveitis (7); Experimental Autoimmune Uveitis (29); Tubulointerstitial Nephritis and Uveitis (5); Chronic Uveitis (2)
Evidence codes: IDA direct assay; IEP expression pattern; IMP mutant phenotype; ISO sequence orthology

Genes annotated directly (65):
- Ace (angiotensin I converting enzyme): ISO PMID:229083
- Alb (albumin): ISO from CTD PMID:1556257
- Anxa1 (annexin A1): IMP PMID:23645879; ISO PMID:21633711 | treatment, ISO PMID:23645879
- Aoc3 (amine oxidase, copper containing 3): ISO PMID:18032635
- Aqp1 (aquaporin 1): ISO PMID:20383338
- Aqp4 (aquaporin 4): ISO PMID:20383338; ISO PMID:21724913
- Arg1 (arginase, liver): ISO PMID:12470967
- Ass1 (argininosuccinate synthetase 1): ISO PMID:12470967
- Calb2 (calbindin 2): ISO from CTD PMID:19578012
- Ccl2 (C-C motif chemokine ligand 2): ISO PMID:16698015; ISO PMID:17591667
- Ccl5 (C-C motif chemokine ligand 5): ISO PMID:19104678
- Ccr5 (C-C motif chemokine receptor 5): ISO PMID:19104678
- Cd163 (CD163 antigen): ISO PMID:19347047
- Col5a2 (collagen, type V, alpha 2): ISO from ClinVar PMID:25741868
- Cryaa (crystallin, alpha A): ISO from CTD PMID:19578012
- Crybb2 (crystallin, beta B2): ISO from CTD PMID:19578012
- Cx3cl1 (C-X3-C motif chemokine ligand 1): ISO PMID:19648777
- Cx3cr1 (C-X3-C motif chemokine receptor 1): ISO PMID:19648777
- Cxcl10 (C-X-C motif chemokine ligand 10): ISO PMID:16505038
- Dnm1 (dynamin 1): ISO from ClinVar PMID:25741868
- Gc (vitamin D binding protein): susceptibility, ISO PMID:21844150
- H2-Aa (histocompatibility 2, class II antigen A, alpha): ISO PMID:16723470
- H2-Ab1 (histocompatibility 2, class II antigen A, beta 1): ISO PMID:16723470
- H2-Eb1 (histocompatibility 2, class II antigen E beta): susceptibility, ISO PMID:12198697; ISO PMID:16495319
- H2-M2 (histocompatibility 2, M region locus 2): onset, ISO PMID:23831258 | treatment, ISO PMID:9232451
- H2-Q1 (histocompatibility 2, Q region locus 1): susceptibility, ISO PMID:20868569
- H2-Q4 (histocompatibility 2, Q region locus 4): ISO PMID:12198697 | onset, ISO PMID:23831258 | treatment, ISO PMID:9232451
- Hmgcr (3-hydroxy-3-methylglutaryl-Coenzyme A reductase): IMP PMID:15699169
- Hspa1l (heat shock protein 1-like): ISO PMID:17591867
- Hspa9 (heat shock protein family A (Hsp70) member 9): ISO from CTD PMID:21850155
- Icam1 (intercellular adhesion molecule 1): ISO PMID:9640197 | treatment, ISO PMID:7641842
- Icos (inducible T cell co-stimulator): ISO PMID:16601981
- Ifng (interferon gamma): IMP PMID:15875359; ISO PMID:10865312; ISO PMID:29534057 | treatment, IDA PMID:15875359
- Ifngr1 (interferon gamma receptor 1): ISO PMID:29534057
- Il10 (interleukin 10): ISO PMID:10865312; ISO PMID:20335604
- Il13 (interleukin 13): ISO PMID:17392164 | treatment, ISO PMID:11481267
- Il17a (interleukin 17A): ISO PMID:19373578; ISO PMID:23101722
- Il18 (interleukin 18): treatment, ISO PMID:22562515
- Il1a (interleukin 1 alpha): ISO PMID:8125721
- Il1b (interleukin 1 beta): ISO PMID:1318867; ISO PMID:8125721
- Il2 (interleukin 2): ISO PMID:10865312
- Il21r (interleukin 21 receptor): IDA PMID:21593413; IEP PMID:20057909
- Il23r (interleukin 23 receptor): susceptibility, ISO PMID:21846945
- Il6 (interleukin 6): ISO PMID:10420202; ISO PMID:15209464; ISO PMID:1544781
- Il6ra (interleukin 6 receptor, alpha): ISO PMID:10420202
- Kcnj10 (potassium inwardly-rectifying channel, subfamily J, member 10): ISO PMID:17356517
- Lcn2 (lipocalin 2): ISO PMID:29590655
- Nod2 (nucleotide-binding oligomerization domain containing 2): IMP PMID:21296813
- Nos2 (nitric oxide synthase 2, inducible): IEP PMID:21911582
- Nr3c1 (nuclear receptor subfamily 3, group C, member 1): ISO PMID:21724913; ISO PMID:23152847
- Rbp3 (retinol binding protein 3, interstitial): ISO from CTD PMID:21850155
- Rela (Rela proto-oncogene, NFKB subunit): ISO PMID:18087711
- Sag (S-antigen, retina and pineal gland (arrestin)): ISO from CTD PMID:8407215
- Serpina3n (serine (or cysteine) peptidase inhibitor, clade A, member 3N): ISO PMID:11581179
- Serpinf1 (serine (or cysteine) peptidase inhibitor, clade F, member 1): ISO PMID:16973658; ISO from CTD PMID:19553628 | treatment, ISO PMID:19553628
- Setd5 (SET domain containing 5): ISO from ClinVar PMID:25741868
- Sncb (synuclein, beta): ISO PMID:12496452
- Sod2 (superoxide dismutase 2, mitochondrial): ISO from CTD PMID:19578012
- Tbx21 (T-box 21): ISO PMID:16896914
- Tgfb1 (transforming growth factor, beta 1): treatment, ISO PMID:9008650
- Tjp1 (tight junction protein 1): ISO PMID:18587491
- Tlr4 (toll-like receptor 4): ISO PMID:19347047
- Tnf (tumor necrosis factor): ISO PMID:1318867; ISO PMID:15209464; ISO PMID:20673052; 1 more | disease progression, ISO PMID:11586057 | treatment, ISO PMID:19440225
- Tnfrsf1a (tumor necrosis factor receptor superfamily, member 1a): ISO PMID:12824249; ISO PMID:15746567 | treatment, ISO PMID:19440225
- Vip (vasoactive intestinal polypeptide): ISO PMID:19232006

Further genes annotated to more specific terms (75):
- Abcb1a (ATP-binding cassette, sub-family B member 1A)
- Ace2 (angiotensin converting enzyme 2)
- Adipoq (adiponectin, C1Q and collagen domain containing)
- Ahr (aryl-hydrocarbon receptor)
- Akr1b1 (aldo-keto reductase family 1 member B)
- Apoa1 (apolipoprotein A-I)
- Apob (apolipoprotein B)
- C3 (complement component 3)
- Cat (catalase)
- Ccl3 (C-C motif chemokine ligand 3)
- Ccr1 (C-C motif chemokine receptor 1)
- Ccr2 (C-C motif chemokine receptor 2)
- Cd40lg (CD40 ligand)
- Cd59a (CD59a antigen)
- Cd59b (CD59b antigen)
- Cdk6 (cyclin dependent kinase 6)
- Cfb (complement factor B)
- Cfh (complement component factor h)
- Col2a1 (collagen, type II, alpha 1)
- Cpb2 (carboxypeptidase B2)
- Crp (C-reactive protein, pentraxin-related)
- Ctla4 (cytotoxic T-lymphocyte-associated protein 4)
- Cxcl15 (C-X-C motif chemokine ligand 15)
- Cyp1a1 (cytochrome P450, family 1, subfamily a, polypeptide 1)
- Dhcr7 (7-dehydrocholesterol reductase)
- Dll4 (delta like canonical Notch ligand 4)
- Edn1 (endothelin 1)
- Erap1 (endoplasmic reticulum aminopeptidase 1)
- Fas (Fas cell surface death receptor)
- Fcgr4 (Fc receptor, IgG, low affinity IV)
- Fut2 (fucosyltransferase 2)
- H2-M5 (histocompatibility 2, M region locus 5)
- Hmox1 (heme oxygenase 1)
- Ifna2 (interferon alpha 2)
- Ikbkg (inhibitor of kappaB kinase gamma)
- Il18r1 (interleukin 18 receptor 1)
- Il1rn (interleukin 1 receptor antagonist)
- Il4 (interleukin 4)
- Irf8 (interferon regulatory factor 8)
- Itga2 (integrin alpha 2)
- Itgal (integrin alpha L)
- Itgam (integrin alpha M)
- Itgb2 (integrin beta 2)
- Mbl2 (mannose-binding lectin (protein C) 2)
- Mefv (Mediterranean fever)
- Mir155 (microRNA 155)
- Mir21a (microRNA 21a)
- Mmp1a (matrix metallopeptidase 1a (interstitial collagenase))
- Mmp1b (matrix metallopeptidase 1b (interstitial collagenase))
- Mmp2 (matrix metallopeptidase 2)
- Mmp9 (matrix metallopeptidase 9)
- Muc1 (mucin 1, transmembrane)
- Nat2 (N-acetyltransferase 2 (arylamine N-acetyltransferase))
- Nlrp3 (NLR family, pyrin domain containing 3)
- Nos3 (nitric oxide synthase 3, endothelial cell)
- Notch1 (notch 1)
- Pon1 (paraoxonase 1)
- Proz (protein Z, vitamin K-dependent plasma glycoprotein)
- Pstpip1 (proline-serine-threonine phosphatase-interacting protein 1)
- Ptpn22 (protein tyrosine phosphatase, non-receptor type 22 (lymphoid))
- Rpe65 (retinal pigment epithelium 65)
- Sell (selectin, lymphocyte)
- Serpine1 (serine (or cysteine) peptidase inhibitor, clade E, member 1)
- Slc11a1 (solute carrier family 11 (proton-coupled divalent metal ion transporters), member 1)
- Socs1 (suppressor of cytokine signaling 1)
- Sod1 (superoxide dismutase 1, soluble)
- Stat3 (signal transducer and activator of transcription 3)
- Stat4 (signal transducer and activator of transcription 4)
- Thbd (thrombomodulin)
- Tlr2 (toll-like receptor 2)
- Tlr3 (toll-like receptor 3)
- Vdr (vitamin D (1,25-dihydroxyvitamin D3) receptor)
- Vegfa (vascular endothelial growth factor A)
- Vim (vimentin)
- Vwf (Von Willebrand factor)
